microRNA set: PNKD
Species: Homo sapiens
Database: miEAA, miRTarBase mature

microRNAs (36):
- hsa-miR-1236-3p
- hsa-miR-128-3p
- hsa-miR-181a-5p
- hsa-miR-181b-5p
- hsa-miR-181c-5p
- hsa-miR-181d-5p
- hsa-miR-192-5p
- hsa-miR-203b-3p
- hsa-miR-215-5p
- hsa-miR-216a-3p
- hsa-miR-2276-5p
- hsa-miR-24-1-5p
- hsa-miR-24-2-5p
- hsa-miR-27a-3p
- hsa-miR-27b-3p
- hsa-miR-29b-1-5p
- hsa-miR-30c-5p
- hsa-miR-3681-3p
- hsa-miR-380-5p
- hsa-miR-412-3p
- hsa-miR-4262
- hsa-miR-4753-3p
- hsa-miR-4774-3p
- hsa-miR-513a-5p
- hsa-miR-563
- hsa-miR-6515-3p
- hsa-miR-6754-3p
- hsa-miR-6759-3p
- hsa-miR-6764-3p
- hsa-miR-6795-3p
- hsa-miR-6809-3p
- hsa-miR-6824-3p
- hsa-miR-6826-3p
- hsa-miR-6837-3p
- hsa-miR-6887-3p
- hsa-miR-7158-3p
